Transcription factor: POU2F2 (POU class 2 homeobox 2)
Species: Homo sapiens
Database: ChEA3 tissue library, cervix
Content: genes co-expressed with the factor in samples of this tissue

Co-expressed genes (300):
CD74 LCK CORO1A IKZF1 MAFB ARID5A DOCK2 CD4 ITGB2 HLA-B IL10RA HLA-DPA1 TRBC2 SAMHD1 CD226 TMBIM4 CD93 AHDC1 FCGRT LPAR6 DOCK8 SLC15A3 RPS6KA6 ADA2 SEMA4A
PECAM1 GPR34 EYA1 ETV6 HBEGF LAPTM5 SYTL1 SLCO2B1 TNFRSF1B ZPR1 DNMT3A CYBB NEDD4L LY9 SDC3 FGF23 KCNJ3 IRF2BPL CCNI2 C1QB PRF1 SSH1 C11orf21 ZNF516 HLA-DPB1
MAFF CCR6 RP11-38O23.4 IL16 NOD2 PAOX CSF1R FGD2 ZFP36 GAPT PSENEN GRM3 HLA-DMB RP11-708L7.7 ZNF302 TMC8 SH2B3 LAIR1 DTX1 AC016708.2 PTX3 CD3E TRAJ9 IL2RB FNBP1
CD52 PARVG RALYL HLA-DRB1 PRDM1 RGS1 CD84 TBXAS1 LPAR4 FERMT3 PDGFA WDFY4 CD1D FAM133DP CYP20A1 TMSB4XP4 TRPM4 HBB FGL2 COMMD6 SHROOM4 FCER1A SGK3 TNRC6C BCL11A
JAK3 PLEKHO2 CYTH4 TRAJ23 HLA-DMA S100B SCYL3 TM6SF1 BTBD9 CAMK2B RP11-405L18.4 NEUROD2 XXBAC-BPG541D20.6 CTSS PIK3CG HS3ST3B1 MPHOSPH8 TAPBP TRBV3-1 FCN1 CD47 CIITA MS4A6A TNFSF13B GIMAP4
SYK RUNX3 ARID3A RNF130 PF4 MMP19 PLAC8 TRPC6 CX3CR1 IRF8 AOAH TLR8 TRAJ39 PEAK3 TRAV23DV6 TRAV2 GPRIN3 PRKCB RPL36A-HNRNPH2 RTN1 BANK1 ERAP2 C2orf76 RASSF2 GPR85
TRAJ1 APOBEC3D APOE SLA RPL26P31 C1QA CXCL13 VPS26C TRBV15 MYO9B FCGR3A PIK3R5 HLA-DRB3 TRBV4-1 GM2A C1orf162 RP11-118F2.2 IGHV1-14 C1orf54 SERPINB9 ITGAX TRAJ6 RGS10 PBDC1 RPS3AP12
RP11-123C21.2 IGKV1D-35 RPL24P2 CD300E RUBCN RP11-7F17.1 DHRS3 RP11-217O12.1 ATP5F1A MMP13 TVP23A WBP1LP1 CADM1 RP11-706O15.8 RASGEF1B TYROBP SIGLEC7 XCL2 NLRP3 ZEB2 PTPRC CD1C SOX11 SPACA7 LILRB1
TRIM22 LYZ CSF2RB TIPE2 KCNJ2 ZNF414 RP11-113I24.1 CNDP2 LCP1 VAMP8 SINHCAFP3 SDHD LGALS2 PIK3AP1 ARHGDIB B2M ARHGEF6 TRAJ51 CD36 PRAM1 RBPJ IGHJ2P SUSD6 AK6 TNFRSF25
ABRACL GMFB LY86 RPS27L MMP9 ATAD3C HIVEP3 RP11-114H23.3 AIF1 AC090498.1 NAPSB CD3D CYTIP COX17 TRAV17 TMEM176B CTB-63M22.1 OR51E2 DOCK10 MRPS21P8 CD163 TRBJ1-2 FCGR2B TRAJ25 CMTM7
BST1 STK10 GSAP AMPD3 GBP2 ADAM28 GIMAP7 LCMT2 RPL3P4 CRIPT HLA-F RP11-553N16.1 TRBV19 CCR4 MGST2 IGHVII-23-1 ZNF90 MAP3K7CL CSF2RA CLEC12A TRAJ11 BMPR1B ELF1 FGR SELENOH
IL10RB APOL3 RP11-139K1.2 RP11-691N7.6 ATP5MG SH3BGRL3 LCN1P1 ATP6V0E1 AC091633.2 THEMIS2 CYSLTR2 TRBV9 RP11-48B14.1 ARHGEF26 TRAV16 SEMA6B MTIF3 CD58 RNASE6 TTC22 CHRNA6 RPL21P7 RP11-791G16.2 SGPL1 EVI2A
